Gene set: regulation of erythrocyte differentiation (GO:0045646)
Species: Danio rerio
Database: FishEnrichr library GO Biological Process GeneRIF
Set type: genes linked to the term through PubMed papers that mention both

Genes (9):
- gfi1b (growth factor independent 1B transcriptional repressor)
- blvrb (biliverdin reductase B)
- jak2a (Janus kinase 2a)
- vhl (von Hippel-Lindau tumor suppressor)
- lpar2b (lysophosphatidic acid receptor 2b)
- hmox1a (heme oxygenase 1a)
- lpar3 (lysophosphatidic acid receptor 3)
- blvra (biliverdin reductase A)
- rpl5a (ribosomal protein L5a)
